# regulation of ubiquinone biosynthetic process

Organism: Aspergillus nidulans FGSC A4
Source: Gene Ontology annotations
Aspect: biological process
Evidence codes: IEA electronic annotation

Any process that modulates the frequency, rate or extent of ubiquinone biosynthesis. Ubiquinone biosynthesis consists of the chemical reactions and pathways resulting in the formation of ubiquinone, a lipid-soluble electron-transporting coenzyme.

Genes annotated directly (1):
- hulA: involved in, IEA

Identifier: GO:0010795
Parent terms: is a regulation of ketone biosynthetic process
Regulates: regulates ubiquinone biosynthetic process
